PAK1
Homo sapiens, miEAA, miRTarBase mature

microRNAs (18):
hsa-miR-524-5p hsa-miR-7-5p hsa-miR-98-5p hsa-miR-122-5p hsa-miR-216a-5p hsa-miR-4744 hsa-miR-30c-5p hsa-miR-34b-3p hsa-miR-548c-3p hsa-let-7b-5p hsa-miR-26b-5p hsa-miR-221-3p hsa-miR-520d-5p hsa-miR-320a-3p hsa-miR-3133 hsa-miR-423-5p hsa-miR-377-3p hsa-let-7a-5p
